microRNA set: ZZZ3
Species: Homo sapiens
Database: miEAA, miRTarBase mature

microRNAs (13):
hsa-miR-1468-3p, hsa-miR-3182, hsa-miR-495-3p, hsa-miR-548aj-5p, hsa-miR-548aw, hsa-miR-548f-5p, hsa-miR-548g-5p, hsa-miR-548x-5p, hsa-miR-5688, hsa-miR-6071, hsa-miR-6828-3p, hsa-miR-7158-5p, hsa-miR-767-3p
